GO term: cytoskeleton-dependent intracellular transport
Species: Sus scrofa
Database: Gene Ontology annotations
Description: The directed movement of substances along cytoskeletal fibers such as microfilaments or microtubules within a cell.
Identifier: GO:0030705
Parent terms: is a intracellular transport
Child terms with annotated genes: transport along microtubule (117); actin filament-based transport (1); vesicle cytoskeletal trafficking (31)
Aspect: biological process
Evidence codes: IBA biological aspect of ancestor; IEA electronic annotation

Genes annotated directly (2):
- CCDC88B (coiled-coil and HOOK domain protein 88B): involved in, IEA
- PRICKLE1 (prickle planar cell polarity protein 1): involved in, IEA

Genes annotated directly: involved in, IBA (24):
MAP6D1, KIF27, KIF21A, KIF3B, KIF18B, KIF12, KIF22, KIF20A, KIF3C, KIFC1, MAP6, KIF18A, KIF20B, KIF2B, MYO10, KIF9, KIF23, KIF7, KIF2A, KIF15, KIF2C, LOC110259833, KIF19, F1SBY7

Genes annotated directly: involved in, IEA; IBA (4):
CCDC88A CCDC88C HOOK2 HOOK3

Further genes annotated to more specific terms (119):
A0A287AYW1, ACTB, ACTR10, ACTR1A, ACTR1B, AP3B1, AP3D1, AP3S2, APP, ARHGAP21, ARL8A, ARL8B, ARMCX2, ARMCX3, ARRB1, ATG5, BICD1, BICD2, BICDL1, BICDL2, BLOC1S1, BLOC1S2, BLOC1S3, BLOC1S4, BLOC1S5,
BORCS5, CAPZA1, CAPZB, CCDC186, CEP131, CILK1, CLIP3, CLN3, DCTN1, DCTN2, DCTN3, DCTN4, DCTN5, DCTN6, DLG2, DTNBP1, DYNC1I1, DYNC2I1, DYNC2I2, DYNC2LI1, DYNLT2B, F1RZ35, FLOT2, FYCO1, GRK2,
HAP1, HDAC6, HIF1A, HSBP1, HSPB1, HTT, IFT122, IFT140, IFT172, IFT25, IFT27, IFT43, IFT46, IFT52, IFT54, IFT56, IFT57, IFT74, IFT81, IFT88, KIF16B, KIF17, KIF1A, KIF1B, KIF1C,
KIF3A, KIF5B, KIF5C, KIFBP, KIFC2, LCA5, LCA5L, LOC100520992, LOC102165761, MAK, MAP1A, MECP2, MGARP, MYO5A, NEFL, NETO1, PAFAH1B1, PCM1, PPFIA2, PURA, RAB17, RAB1A, RAB21, RHOT2, SFPQ,
SNAPIN, SOD1, SPAG17, SPAST, SPG11, SSX2IP, STAU2, SUN1, SYBU, TMEM108, TMEM201, TRAK2, TRIM46, TTC21A, TTC21B, TULP3, VAMP7, WDR19, WDR35
